# Somitic cell, Embryonic stem cell

Organism: Homo sapiens
Source: CellMarker 2.0
Tissue: Embryonic stem cell
Condition: normal

Marker genes (1):
- MYOD1 (myogenic differentiation 1): experiment (PMID 32231307)

Papers: Single-cell chromatin accessibility maps reveal regulatory programs driving early mouse organogenesis. Nature cell biology 2020 (PMID 32231307)
